# congenital stationary night blindness 2A

Organism: Saccharomyces cerevisiae S288C
Source: Alliance of Genome Resources disease annotations
Evidence codes: IEA electronic annotation

A congenital stationary night blindness that has material basis in mutation in the CACNA1F gene on chromosome Xp11.23.

Associated genes (1):
- CCH1 (calcium channel protein CCH1): implicated via orthology, IEA based on CACNA1F (Hsa), Cacna1f (Mmu)

Identifier: DOID:0110871
Synonyms: congenital stationary night blindness 2A, X-linked; congenital stationary night blindness, type 2; congenital stationary night blindness type 2A; CSNB2; CSNB2A; CSNB, incomplete, X-linked
Parent terms: is a congenital stationary night blindness; is a X-linked recessive disease
